# Steroid Sulfatase Deficiency Disease

Organism: Homo sapiens
Source: Enrichr library DisGeNET
Set type: genes associated with a disease
Resource: https://www.disgenet.org

Genes (95):
ERBB2 GADD45A MIR210 CREG1 MAPK8 HSPB1 MDM4 MLRL ERCC5 HPGDS TYMS LGALS1 EPAS1 LGR5 WDTC1 PRIMA1 AKT1 ABCB1 STAR PARP1 PIWIL2 PRB2 MMP9 PSC MDM2
CDKN2A SULT1E1 IGF2 TNF KIT CSF2 MTAP SERPINA5 ATF1 HSPB2 VEGFA FLG HIF1A TBC1D9 PECAM1 CCL2 COL11A2 MKI67 CFLAR EGF SPP1 PLAGL1 MIB1 IGF1 IRF8
GSTA1 EZR STOM TIMM8A MIR34B EWSR1 ERCC2 RAB40B SERPINE1 RASSF1 TOP2A EGFR SESN2 PSEN1 ABCC1 VIM TP53 BRAF STS MAP3K8 BMP2 TNFSF10 RARA ERCC1 PTEN
DNMT3B BRCA1 HSPB3 CASP3 ANXA5 BCL2 MSH2 MLH1 SETD2 MYC MIR215 CX3CL1 VEGFC KDR FN1 HPSE EPHB4 CCL7 ABCB4 HIF3A
